MILATAXEL
Homo sapiens, DGIdb

Targets (17):
- BCL2 (BCL2 apoptosis regulator): TdgClinicalTrial
- TUB (TUB bipartite transcription factor): TTD
- TUBA1A (tubulin alpha 1a): inhibitor; ChEMBL
- TUBA1B (tubulin alpha 1b): inhibitor; ChEMBL
- TUBA1C (tubulin alpha 1c): inhibitor; ChEMBL
- TUBA3C (tubulin alpha 3c): inhibitor; ChEMBL
- TUBA3E (tubulin alpha 3e): inhibitor; ChEMBL
- TUBA4A (tubulin alpha 4a): inhibitor; ChEMBL
- TUBB (tubulin beta class I): inhibitor; ChEMBL
- TUBB1 (tubulin beta 1 class VI): inhibitor; ChEMBL, TdgClinicalTrial
- TUBB2A (tubulin beta 2A class IIa): inhibitor; ChEMBL
- TUBB2B (tubulin beta 2B class IIb): inhibitor; ChEMBL
- TUBB3 (tubulin beta 3 class III): inhibitor; ChEMBL
- TUBB4A (tubulin beta 4A class IVa): inhibitor; ChEMBL
- TUBB4B (tubulin beta 4B class IVb): inhibitor; ChEMBL
- TUBB6 (tubulin beta 6 class V): inhibitor; ChEMBL
- TUBB8 (tubulin beta 8 class VIII): inhibitor; ChEMBL
